mmu-miR-877-5p
Mus musculus, Enrichr library miRTarBase 2017

Set type: experimentally supported targets of a microRNA
Resource: http://mirtarbase.mbc.nctu.edu.tw/

Genes (13):
Col4a4, Fli1, Hacl2, Mafb, Magt1, Mrpl17, Parvb, Pphln1, Rab11b, Rnd1, Tirap, Ubn2, Ubxn7
